Organism: Homo sapiens
Source: Enrichr library Rare Diseases AutoRIF Gene Lists
Set type: genes associated with a disease
Resource: https://amp.pharm.mssm.edu/geneshot/

Genes (14):
BAD, CSTB, CTSK, EFS, GCA, IK, LAT, MAG, MAL, MCC, PRKN, PRL, PTH, TRH

Set: Morgagni-Stewart-Morel syndrome
